Organism: Homo sapiens
Source: Harmonizome dataset DisGeNET Gene-Disease Associations
Set type: disease
Association: gene-disease associations curated from genetic association studies
Measurement: genetic association by data aggregation from genome-wide association and other genetic association studies

Genes (15):
- BCAR1 (BCAR1 scaffold protein, Cas family member)
- ACVR1 (activin A receptor type 1)
- CALM2 (calmodulin 2)
- CEP43 (centrosomal protein 43)
- KRIT1 (KRIT1 ankyrin repeat containing)
- CALM1 (calmodulin 1)
- OPN1SW (opsin 1, short wave sensitive)
- CAMKMT (calmodulin-lysine N-methyltransferase)
- FCGR1A (Fc gamma receptor Ia)
- CREBZF (CREB/ATF bZIP transcription factor)
- CTNND1 (catenin delta 1)
- CALM3 (calmodulin 3)
- CSE1L (chromosome segregation 1 like)
- CHTOP (chromatin target of PRMT1)
- TMTC3 (transmembrane O-mannosyltransferase targeting cadherins 3)

Gene list: Cancerophobia
Link: https://www.disgenet.org/browser/0/1/0/C0233705
